PMC8883952-proteomes-10-00007.nxml--Up In 1
Homo sapiens, Enrichr library Rummagene signatures

Study: PMC8883952
Set type: gene sets mined from supplementary tables of open-access papers
Resource: https://rummagene.com/

Labelled up (15):
- AARS1 (alanyl-tRNA synthetase 1)
- CTSB (cathepsin B)
- EIF4A1 (eukaryotic translation initiation factor 4A1)
- HNRNPM (heterogeneous nuclear ribonucleoprotein M)
- NUCB1 (nucleobindin 1)
- PRMT1 (protein arginine methyltransferase 1)
- RPL18A (ribosomal protein L18a)
- RPL27 (ribosomal protein L27)
- RPL3 (ribosomal protein L3)
- RPL5 (ribosomal protein L5)
- RPS5 (ribosomal protein S5)
- RPS8 (ribosomal protein S8)
- RPS9 (ribosomal protein S9)
- SF3B1 (splicing factor 3b subunit 1)
- XDH (xanthine dehydrogenase)
